Organism: Canis lupus familiaris
Source: Gene Ontology annotations
Aspect: biological process
Evidence codes: IEA electronic annotation

Genes annotated directly (1):
- PAXIP1 (PAX interacting protein 1): involved in, IEA

Further genes annotated to more specific terms (3):
ASCL2, E2F7, E2F8

GO term: chorion development
The biological process whose specific outcome is the progression of a chorion from an initial condition to its mature state. This process begins with the formation of the structure and ends with the mature structure. The chorion is an extraembryonic membrane.
Identifier: GO:0060717
Parent terms: is a extraembryonic membrane development
Child terms with annotated genes: chorionic trophoblast cell differentiation (3)
